Organism: Homo sapiens
Source: KEA3, GTEx.coexp library
Content: genes co-expressed with the kinase across GTEx samples

Co-expressed genes (300):
AASS, ABCA10, ABCA6, ABCA8, ABCA9, ABCD4, ACSS3, ADAMTS1, ADAMTS9-AS2, ADCY3, ADCY4, AFAP1-AS1, AHNAK, AHR, AHSA2P, ALG13, AMHR2, ANGPTL7, ANKDD1A, ANKRD10, APBB2, APOD, ARGLU1, ARHGAP19, ARHGAP29,
ARHGAP42, ARHGEF10, ARHGEF28, ARHGEF40, ARMCX4, ASXL1, BAMBI, BICD1, BIRC7, BMP8B, BNC2, BNC2-AS1, BST2, C1R, C1S, C2CD2, C7, CALHM2, CASKIN2, CASP4LP, CBLB, CCL26, CCM2L, CD81, CDH11,
CDH19, CDK9, CDKN1C, CEBPD, CEP120, CEP290, CHL1-AS2, CLDN19, CLK1, CLSTN2, CNN3, CNTF, CPZ, CREBZF, CRIPTO, CSNK1E, CTDSP2, CTNNAL1, CYYR1, DAB2, DACT1, DDX5, DELE1, DENND6A, DHH,
DIO3OS, DRP2, DUBR, EBF2, ECE1, EGFL7, EGFL8, EMILIN3, EML3, ENG, EPB41L2, EPHB4, EXOC3L1, FADS3, FAM193B, FBXL7, FGD5, FIGN, FLRT2, FMNL3, FOXD3, FOXD3-AS1, FOXL2, FOXL2NB, FPGS,
FSTL3, GAS2L3, GASK1B, GASK1B-AS1, GATA6, GATA6-AS1, GATAD1, GDPD5, GFOD3P, GLI1, GNG11, GRK5, GSDMD, HDAC7, HNRNPA1, HOXD3, HOXD4, HOXD8, HSPA12A, HSPA12B, HYAL2, IFITM3, IGFBP5, IGFBP6, IGSF10,
INF2, INSR, ITGA6, KANK3, KANK4, KAT2A, KCNQ1OT1, KIF19, KLHDC8A, L3MBTL3, LAMA2, LAMB2, LCTL, LDB2, LEMD1-AS1, LEPROT, LETR1, LGI4, LHFPL6, LHX9, LINC00924, LINC01028, LINC01537, LMO7DN, LRRC17,
LTBP4, MAN2C1, MCC, MED12, MEOX2, MIA, MICALL2, MMRN2, MTHFR, MXRA8, MYCT1, MYO15B, NCKAP5L, NCMAP, NEK1, NFATC4, NGFR, NOS3, NOSTRIN, NOTCH4, NPHP3, NR1H3, NR2F1, NR2F2, NR2F2-AS1,
NR5A1, NRK, NTN4, ODF2L, OGT, OR6B2, PABPC5, PAPLN, PAXBP1, PCDH12, PCED1A, PCOLCE-AS1, PDGFRA, PDGFRL, PEAK1, PEAR1, PHACTR2, PHLDB1, PLEKHA4, PLEKHG2, PLSCR4, PLXND1, PMP22, PODN, POFUT2,
PPFIBP1, PRICKLE1, PROK1, PRPF3, PRX, PTPN12, PTPRB, PTPRS, PWWP3B, RAB3IL1, RAPGEF3, RARRES2, RASIP1, RASL11B, RBM39, RBM5, RBMS2, RBMS3, RBMX, RGL1, RHBDF1, RHOC, RHOJ, RIPOR1, ROBO3,
ROBO4, SCN7A, SEMA3B, SEMA4C, SEMA6A-AS1, SENP7, SERPING1, SF3B1, SGCE, SHE, SHH, SIGLEC11, SIGLEC16, SLC40A1, SLC66A3, SLC8B1, SLFN11, SMCO3, SOX13, SPATA13, SPIDR, SPRY2, SPTBN1, SRRM2, STAB1,
STARD13, STARD8, SUPT7L, SYTL4, TAF1C, TAOK2, TBC1D2B, TCEAL9, TEK, TGFBR2, TGFBR3, THSD7A, TIA1, TIE1, TIMP2, TM4SF18, TMEM138, TMEM198B, TMEM255B, TMEM98, TNS2, TNS3, TNXB, TSHZ2, TSHZ3,
TSPAN4, TTC14, TTC28, TTLL3, UBE2Q2P1, UBXN8, USP53, UTRN, VCAM1, VIM, VPS13C, WDR86, WFIKKN2, WNT6, WSB1, WT1-AS, ZBTB46, ZDHHC8, ZMYM3, ZNF160, ZNF300, ZNF347, ZNF512, ZNF559, ZNF783

Kinase: TRIB2 (tribbles pseudokinase 2)
